# histone H1-4S35 kinase activity

Organism: Macaca mulatta
Source: Gene Ontology annotations
Aspect: molecular function
Evidence codes: IEA electronic annotation

Catalysis of the reaction: histone H1-4-serine (position 35) + ATP = histone H1-4-phosphoserine (position 35) + ADP.

Genes annotated directly (1):
- PRKACA (protein kinase cAMP-activated catalytic subunit alpha): enables, IEA

Identifier: GO:0140198
Parent terms: is a protein serine/threonine kinase activity; is a histone H1 kinase activity
